Gene list: Small Intestine-immature Enterocyte
Species: Homo sapiens
Database: Enrichr library Tabula Sapiens
Set type: marker genes of a cell type
Resource: https://tabula-sapiens-portal.ds.czbiohub.org/

Genes (100):
RPS5, MT-ND3, MT1E, RPL7A, RPL37A, RPL18, FTL, RPS6, RPLP1, MT-CO1, CALM1, FOS, RPS14, RPL37, RPL5, RPL21, RPS18, MT-CO2, RPL39, PIGR, RPL14, RPS28, KRT19, RPS2, ACTG1,
RPL3, RPL8, GSTA1, MT-ND1, RPS11, RPS19, MT-ND2, RPL12, EEF1B2, RPL27A, RACK1, TSPAN8, RPL30, RPL41, RPS27A, RPS15A, RPL32, RPS3, MT1G, TPT1, RPL18A, RPL36, EPCAM, FTH1, OLFM4,
RPS15, RPS26, FABP1, RPS16, RPS4X, JUN, RPL29, RPS21, HSPA1A, HSP90AB1, COX4I1, GAPDH, RPL19, MT-ATP6, B2M, REG1A, RPL34, EEF1A1, RPS3A, MT2A, RPS8, KLF6, NACA, RPL13A, RPS23,
MT-ND4, PHGR1, RPS29, RPL28, LGALS4, RPL9, RPLP2, HSP90AA1, MT-ND5, RPLP0, GSTP1, PEBP1, RPS13, RPS9, MT-CO3, RPS7, MT-CYB, AKR1C3, RPL10A, RPL35A, RPS24, KRT8, PTMA, RPS27, RPL11
